Organism: Xenopus laevis
Source: Gene Ontology annotations
Aspect: biological process
Evidence codes: IEA electronic annotation

Genes annotated directly (3):
- plxna4.S (plexin A4 S homeolog): acts upstream of or within, IEA
- plxna3.L (plexin A3 L homeolog): acts upstream of or within, IEA
- plxna4.L (plexin A4 L homeolog): acts upstream of or within, IEA

GO term: negative chemotaxis
The directed movement of a motile cell or organism towards a lower concentration of a chemical.
Identifier: GO:0050919
Synonyms: chemoaversion; chemorepulsion
Parent terms: is a chemotaxis
